Organism: Saccharomyces cerevisiae S288C
Source: Alliance of Genome Resources disease annotations
Evidence codes: IEA electronic annotation

Associated genes (2):
- MYO1 (myosin 1): implicated via orthology, IEA based on Mhc (Dme)
- SIS1 (type II HSP40 co-chaperone SIS1): implicated via orthology, IEA based on Dnajb4 (Mmu)

Further genes annotated to more specific terms (1):
- NOP13 (Nop13p)

Disease: distal myopathy
A muscular dystrophy that is characterized by predominant weakness and atrophy beginning in the feet and/or hands.
Identifier: DOID:11720
Synonyms: distal muscle weakness; distal muscular dystrophies; distal muscular dystrophy; distal myopathy, early-onset, autosomal dominant; distal myopathy, late hereditary; distal myopathy, Markesbery Griggs type
Parent terms: is a muscular dystrophy
Child terms with annotated genes: distal myopathy 1 (1); distal myopathy 3 (1)
